acute pyelonephritis
Xenopus tropicalis, Alliance of Genome Resources disease annotations

Identifier: DOID:559
Parent terms: is a pyelonephritis
Evidence codes: IEA electronic annotation

Associated genes (6):
- cxcl2 (C-X-C motif chemokine ligand 2): implicated via orthology, IEA based on CXCL8 (Hsa)
- cxcl8a (C-X-C motif chemokine ligand 8a gene 1): implicated via orthology, IEA based on CXCL8 (Hsa)
- cxcl8a.2 (C-X-C motif chemokine ligand 8a gene 2): implicated via orthology, IEA based on CXCL8 (Hsa)
- cxcl8b.2 (C-X-C motif chemokine ligand 8b gene 2): implicated via orthology, IEA based on CXCL8 (Hsa)
- cxcr2 (C-X-C motif chemokine receptor 2): implicated via orthology, IEA based on CXCR2 (Hsa)
- rbp4 (retinol binding protein 4): marker via orthology, IEA based on RBP4 (Hsa)
